ceramide kinase activity
Xenopus laevis, Gene Ontology annotations

Catalysis of the reaction: an N-acylsphing-4-enine + ATP = ADP + an N-acylsphing-4-enine 1-phosphate + H+.

Identifier: GO:0001729
Parent terms: is a lipid kinase activity
Aspect: molecular function
Evidence codes: IEA electronic annotation

Genes annotated directly (3):
- agk.L (acylglycerol kinase L homeolog): enables, IEA
- agk.S (acylglycerol kinase S homeolog): enables, IEA
- cerk.S (ceramide kinase S homeolog): enables, IEA
